Organism: Homo sapiens
Source: miEAA, GO Annotations indirect mature

microRNAs (73):
- hsa-let-7b-5p
- hsa-let-7e-5p
- hsa-miR-100-5p
- hsa-miR-1193
- hsa-miR-1224-5p
- hsa-miR-124-3p
- hsa-miR-1277-3p
- hsa-miR-129-5p
- hsa-miR-1304-5p
- hsa-miR-136-5p
- hsa-miR-137-3p
- hsa-miR-1470
- hsa-miR-16-5p
- hsa-miR-196b-5p
- hsa-miR-19a-5p
- hsa-miR-19b-1-5p
- hsa-miR-19b-2-5p
- hsa-miR-204-3p
- hsa-miR-2392
- hsa-miR-25-3p
- hsa-miR-26b-5p
- hsa-miR-3150b-3p
- hsa-miR-3153
- hsa-miR-3154
- hsa-miR-3187-3p
- hsa-miR-320a-3p
- hsa-miR-34a-5p
- hsa-miR-3529-5p
- hsa-miR-3605-5p
- hsa-miR-3663-5p
- hsa-miR-371b-5p
- hsa-miR-372-5p
- hsa-miR-373-5p
- hsa-miR-378a-5p
- hsa-miR-379-5p
- hsa-miR-3910
- hsa-miR-3915
- hsa-miR-4298
- hsa-miR-4435
- hsa-miR-4451
- hsa-miR-4646-5p
- hsa-miR-4650-3p
- hsa-miR-4667-3p
- hsa-miR-4668-5p
- hsa-miR-4689
- hsa-miR-4755-3p
- hsa-miR-4781-3p
- hsa-miR-4784
- hsa-miR-484
- hsa-miR-5004-5p
- hsa-miR-548s
- hsa-miR-5691
- hsa-miR-588
- hsa-miR-605-3p
- hsa-miR-6131
- hsa-miR-615-3p
- hsa-miR-616-5p
- hsa-miR-642a-5p
- hsa-miR-6733-5p
- hsa-miR-6739-5p
- hsa-miR-6759-3p
- hsa-miR-6782-3p
- hsa-miR-6805-3p
- hsa-miR-6843-3p
- hsa-miR-6848-3p
- hsa-miR-6858-5p
- hsa-miR-6875-3p
- hsa-miR-6885-3p
- hsa-miR-6894-5p
- hsa-miR-8055
- hsa-miR-877-3p
- hsa-miR-885-5p
- hsa-miR-92a-3p

microRNA set: tRNA methyltransferase complex (GO:0043527)
